Organism: Bos taurus
Source: Gene Ontology annotations
Aspect: biological process
Evidence codes: IBA biological aspect of ancestor; IEA electronic annotation

Genes annotated directly (4):
- ACSS1 (acyl-CoA synthetase short chain family member 1): involved in, IEA
- ACLY (ATP citrate lyase): involved in, IEA; IBA
- PPCS (phosphopantothenoylcysteine synthetase): involved in, IEA
- ACAT1: involved in, IEA

Further genes annotated to more specific terms (6):
PDHA2 DLAT PDHX PDHB DLD PDHA1

GO term: acetyl-CoA biosynthetic process
The chemical reactions and pathways resulting in the formation of acetyl-CoA, a derivative of coenzyme A in which the sulfhydryl group is acetylated.
Identifier: GO:0006085
Synonyms: acetyl-CoA anabolism; acetyl-CoA biosynthesis; acetyl-CoA formation; acetyl-CoA synthesis
Parent terms: is a acetyl-CoA metabolic process; is a acyl-CoA biosynthetic process
Child terms with annotated genes: pyruvate decarboxylation to acetyl-CoA (6)
